Organism: Mus musculus
Source: Alliance of Genome Resources disease annotations
Evidence codes: IEA electronic annotation

Associated genes (16):
- H2-D1 (histocompatibility 2, D region locus 1): implicated via orthology, IEA based on HLA-B (Hsa)
- H2-K1 (histocompatibility 2, K1, K region): implicated via orthology, IEA based on HLA-B (Hsa)
- H2-L (histocompatibility 2, D region locus L): implicated via orthology, IEA based on HLA-B (Hsa)
- H2-M10.1 (histocompatibility 2, M region locus 10.1): implicated via orthology, IEA based on HLA-B (Hsa)
- H2-M10.2 (histocompatibility 2, M region locus 10.2): implicated via orthology, IEA based on HLA-B (Hsa)
- H2-M10.4 (histocompatibility 2, M region locus 10.4): implicated via orthology, IEA based on HLA-B (Hsa)
- H2-M2 (histocompatibility 2, M region locus 2): implicated via orthology, IEA based on HLA-B (Hsa)
- H2-M3 (histocompatibility 2, M region locus 3): implicated via orthology, IEA based on HLA-B (Hsa)
- H2-Q1 (histocompatibility 2, Q region locus 1): implicated via orthology, IEA based on HLA-B (Hsa)
- H2-Q10 (histocompatibility 2, Q region locus 10): implicated via orthology, IEA based on HLA-B (Hsa)
- H2-Q2 (histocompatibility 2, Q region locus 2): implicated via orthology, IEA based on HLA-B (Hsa)
- H2-Q4 (histocompatibility 2, Q region locus 4): implicated via orthology, IEA based on HLA-B (Hsa)
- H2-Q6 (histocompatibility 2, Q region locus 6): implicated via orthology, IEA based on HLA-B (Hsa)
- H2-Q7 (histocompatibility 2, Q region locus 7): implicated via orthology, IEA based on HLA-B (Hsa)
- H2-Q8 (histocompatibility 2, Q region locus 8): implicated via orthology, IEA based on HLA-B (Hsa)
- H2-T23 (histocompatibility 2, T region locus 23): implicated via orthology, IEA based on HLA-B (Hsa)

Disease: histoplasmosis
A primary systemic mycosis that results in systemic fungal infection, has material basis in Histoplasma capsulatum var capsulatum or has material basis in Histoplasma capsulatum var duboisii, transmitted by airborne spores and has symptom nonproductive cough, has symptom headache, has symptom loss of appetite and has symptom muscle pains.
Identifier: DOID:1731
Synonyms: histoplasmoses
Parent terms: is a primary systemic mycosis
